Organism: Homo sapiens
Source: Harmonizome dataset GO Biological Process Annotations 2025
Set type: biological process
Association: gene-biological process associations from curated gene annotations
Measurement: association by literature curation

Genes (9):
- ASCL1 (achaete-scute family bHLH transcription factor 1)
- DLL1 (delta like canonical Notch ligand 1)
- ISL1 (ISL LIM homeobox 1)
- ISL2 (ISL LIM homeobox 2)
- MNX1 (motor neuron and pancreas homeobox 1)
- MYT1L (myelin transcription factor 1 like)
- POU3F2 (POU class 3 homeobox 2)
- POU4F1 (POU class 4 homeobox 1)
- SMAD4 (SMAD family member 4)

Gene set: neuron fate specification
The process in which a cell becomes capable of differentiating autonomously into a neuron in an environment that is neutral with respect to the developmental pathway. Upon specification, the cell fate can be reversed. (Gene Ontology, GO_0048665)
Link: http://amigo.geneontology.org/amigo/term/GO:0048665
